# response to interferon-alpha

Organism: Homo sapiens
Source: Harmonizome dataset GO Biological Process Annotations 2025
Set type: biological process
Association: gene-biological process associations from curated gene annotations
Measurement: association by literature curation

Any process that results in a change in state or activity of a cell or an organism (in terms of movement, secretion, enzyme production, gene expression, etc.) as a result of an interferon-alpha stimulus. Interferon-alpha is a type I interferon. (Gene Ontology, GO_0035455)

Genes (20):
- GATA3 (GATA binding protein 3)
- PDE12 (phosphodiesterase 12)
- LAMP3 (lysosome associated membrane protein 3)
- ADAR (adenosine deaminase RNA specific)
- BST2 (bone marrow stromal cell antigen 2)
- PYHIN1 (pyrin and HIN domain family member 1)
- IFITM2 (interferon induced transmembrane protein 2)
- OAS1 (2'-5'-oligoadenylate synthetase 1)
- GAS6 (growth arrest specific 6)
- IFNAR1 (interferon alpha and beta receptor subunit 1)
- AXL (AXL receptor tyrosine kinase)
- IFNAR2 (interferon alpha and beta receptor subunit 2)
- IFITM3 (interferon induced transmembrane protein 3)
- MX2 (MX dynamin like GTPase 2)
- TPR (translocated promoter region, nuclear basket protein)
- IFITM1 (interferon induced transmembrane protein 1)
- RO60 (Ro60, Y RNA binding protein)
- EIF2AK2 (eukaryotic translation initiation factor 2 alpha kinase 2)
- FCAR (Fc alpha receptor)
- KLHL20 (kelch like family member 20)

Link: http://amigo.geneontology.org/amigo/term/GO:0035455
